Organism: Homo sapiens
Source: Enrichr library Virus-Host PPI P-HIPSTer 2020
Set type: human proteins that interact, or are predicted to interact, with a virus or viral protein
Resource: http://phipster.org/

Genes (16):
- YWHAH (tyrosine 3-monooxygenase/tryptophan 5-monooxygenase activation protein eta)
- YWHAE (tyrosine 3-monooxygenase/tryptophan 5-monooxygenase activation protein epsilon)
- APP (amyloid beta precursor protein)
- YWHAB (tyrosine 3-monooxygenase/tryptophan 5-monooxygenase activation protein beta)
- STAT3 (signal transducer and activator of transcription 3)
- CUL4B (cullin 4B)
- SRC (SRC proto-oncogene, non-receptor tyrosine kinase)
- XPO1 (exportin 1)
- SFN (stratifin)
- GRB2 (growth factor receptor bound protein 2)
- FN1 (fibronectin 1)
- YWHAG (tyrosine 3-monooxygenase/tryptophan 5-monooxygenase activation protein gamma)
- YWHAQ (tyrosine 3-monooxygenase/tryptophan 5-monooxygenase activation protein theta)
- ATM (ATM serine/threonine kinase)
- YWHAZ (tyrosine 3-monooxygenase/tryptophan 5-monooxygenase activation protein zeta)
- STAT1 (signal transducer and activator of transcription 1)

Gene set: Hepatovirus A 3C mature peptide
